Organism: Homo sapiens
Source: Harmonizome dataset TargetScan Predicted Conserved microRNA Targets
Set type: microRNA
Association: target gene-microRNA associations predicted using conserved miRNA seed sequences
Measurement: association by computational motif search

Genes (130):
- CDC50A (cell division cycle 50 P4-ATPase accessory subunit A)
- RAB26 (RAB26, member RAS oncogene family)
- HCLS1 (hematopoietic cell-specific Lyn substrate 1)
- SRF (serum response factor)
- C16orf46 (chromosome 16 open reading frame 46)
- SLC22A8 (solute carrier family 22 member 8)
- SGIP1 (SH3GL interacting endocytic adaptor 1)
- PIGH (phosphatidylinositol glycan anchor biosynthesis class H)
- SORBS1 (sorbin and SH3 domain containing 1)
- EYA4 (EYA transcriptional coactivator and phosphatase 4)
- ASB8 (ankyrin repeat and SOCS box containing 8)
- CAPN6 (calpain 6)
- THAP3 (THAP domain containing 3)
- KCNIP3 (potassium voltage-gated channel interacting protein 3)
- LIN54 (lin-54 DREAM MuvB core complex component)
- ATG12 (autophagy related 12)
- NRP2 (neuropilin 2)
- ELAVL3 (ELAV like RNA binding protein 3)
- CALCOCO2 (calcium binding and coiled-coil domain 2)
- IRS2 (insulin receptor substrate 2)
- TMCC1 (transmembrane and coiled-coil domain family 1)
- ZNF654 (zinc finger protein 654)
- PHLPP2 (PH domain and leucine rich repeat protein phosphatase 2)
- MMP16 (matrix metallopeptidase 16)
- CLDN22 (claudin 22)
- KLHDC10 (kelch domain containing 10)
- TMEM101 (transmembrane protein 101)
- ZC3H6 (zinc finger CCCH-type containing 6)
- VGLL4 (vestigial like family member 4)
- PHAX (phosphorylated adaptor for RNA export)
- SUN1 (Sad1 and UNC84 domain containing 1)
- PDGFRA (platelet derived growth factor receptor alpha)
- ARID4A (AT-rich interaction domain 4A)
- TMPRSS11BNL (TMPRSS11B N-terminal like (pseudogene))
- GYPC (glycophorin C (Gerbich blood group))
- ZBTB10 (zinc finger and BTB domain containing 10)
- WNT7B (Wnt family member 7B)
- KLF3 (KLF transcription factor 3)
- OSBPL9 (oxysterol binding protein like 9)
- IFT70A (intraflagellar transport 70A)
- ATF7IP2 (activating transcription factor 7 interacting protein 2)
- LHX2 (LIM homeobox 2)
- SMARCA1 (SNF2 related chromatin remodeling ATPase 1)
- PCDH19 (protocadherin 19)
- ELOVL6 (ELOVL fatty acid elongase 6)
- PTGFRN (prostaglandin F2 receptor inhibitor)
- GNB4 (G protein subunit beta 4)
- NFIX (nuclear factor I X)
- RCHY1 (ring finger and CHY zinc finger domain containing 1)
- MXI1 (MAX interactor 1, dimerization protein)
- MEF2C (myocyte enhancer factor 2C)
- KPNA1 (karyopherin subunit alpha 1)
- MAPK8IP3 (mitogen-activated protein kinase 8 interacting protein 3)
- CYCS (cytochrome c, somatic)
- CNOT6L (CCR4-NOT transcription complex subunit 6 like)
- NFKBIZ (NFKB inhibitor zeta)
- HCRTR1 (hypocretin receptor 1)
- DIP2B (DIP2 acetate--CoA ligase B (putative))
- SNX9 (sorting nexin 9)
- RCOR1 (REST corepressor 1)
- SENP5 (SUMO specific peptidase 5)
- REPS2 (RALBP1 associated Eps domain containing 2)
- CSRNP3 (cysteine and serine rich nuclear protein 3)
- LRFN3 (leucine rich repeat and fibronectin type III domain containing 3)
- MBD2 (methyl-CpG binding domain protein 2)
- ZFAND5 (zinc finger AN1-type containing 5)
- THAP6 (THAP domain containing 6)
- RBM12 (RNA binding motif protein 12)
- ARL14EP (ARF like GTPase 14 effector protein)
- CAMK2G (calcium/calmodulin dependent protein kinase II gamma)
- MTRNR2L1 (MT-RNR2 like 1 (pseudogene))
- LDB2 (LIM domain binding 2)
- MLEC (malectin)
- RAP1GDS1 (Rap1 GTPase-GDP dissociation stimulator 1)
- AP2B1 (adaptor related protein complex 2 subunit beta 1)
- CHD7 (chromodomain helicase DNA binding protein 7)
- UBE2W (ubiquitin conjugating enzyme E2 W)
- ATP2A2 (ATPase sarcoplasmic/endoplasmic reticulum Ca2+ transporting 2)
- LINC03040 (long independently transcribed non-coding RNA 3040)
- DYRK1A (dual specificity tyrosine phosphorylation regulated kinase 1A)
- NRF1 (nuclear respiratory factor 1)
- RCAN2 (regulator of calcineurin 2)
- STK40 (serine/threonine kinase 40)
- CDAN1 (codanin 1)
- ZHX2 (zinc fingers and homeoboxes 2)
- FAM120A (family with sequence similarity 120 member A)
- ZNF664 (zinc finger protein 664)
- SLC38A5 (solute carrier family 38 member 5)
- CHAD (chondroadherin)
- STX17 (syntaxin 17)
- MTDH (metadherin)
- GRB2 (growth factor receptor bound protein 2)
- KCNK3 (potassium two pore domain channel subfamily K member 3)
- VAMP4 (vesicle associated membrane protein 4)
- JDP2 (Jun dimerization protein 2)
- TLK2 (tousled like kinase 2)
- FAM222B (family with sequence similarity 222 member B)
- PRPF40B (pre-mRNA processing factor 40B)
- NAA50 (N-alpha-acetyltransferase 50, NatE catalytic subunit)
- VANGL2 (VANGL planar cell polarity protein 2)
- B3GNT9 (UDP-GlcNAc:betaGal beta-1,3-N-acetylglucosaminyltransferase 9)
- SSH1 (slingshot protein phosphatase 1)
- SLC39A10 (solute carrier family 39 member 10)
- NEGR1 (neuronal growth regulator 1)
- CACNG2 (calcium voltage-gated channel auxiliary subunit gamma 2)
- PHETA1 (PH domain containing endocytic trafficking adaptor 1)
- CNBP (CCHC-type zinc finger nucleic acid binding protein)
- SEC61A1 (SEC61 translocon subunit alpha 1)
- TP53INP2 (tumor protein p53 inducible nuclear protein 2)
- RAPGEF5 (Rap guanine nucleotide exchange factor 5)
- RASGRF1 (Ras protein specific guanine nucleotide releasing factor 1)
- NF1 (neurofibromin 1)
- RTL5 (retrotransposon Gag like 5)
- GATC (glutamyl-tRNA amidotransferase subunit C)
- MED29 (mediator complex subunit 29)
- C21orf91 (chromosome 21 open reading frame 91)
- RUNX1T1 (RUNX1 partner transcriptional co-repressor 1)
- VASH1 (vasohibin 1)
- PALM2AKAP2 (PALM2 and AKAP2 fusion)
- ADGRL1 (adhesion G protein-coupled receptor L1)
- FBXO40 (F-box protein 40)
- NPAS3 (neuronal PAS domain protein 3)
- SLC5A3 (solute carrier family 5 member 3)
- ZBTB41 (zinc finger and BTB domain containing 41)
- BNC2 (basonuclin zinc finger protein 2)
- CLMN (calmin)
- RC3H1 (ring finger and CCCH-type domains 1)
- DNAAF9 (dynein axonemal assembly factor 9)
- RAPGEF3 (Rap guanine nucleotide exchange factor 3)
- NSD1 (nuclear receptor binding SET domain protein 1)

Gene list: hsa-miR-3169
Link: http://www.targetscan.org/cgi-bin/targetscan/vert_70/targetscan.cgi?mirg=hsa-miR-3169
